microRNA set: positive regulation of interleukin-12 production (GO:0032735)
Species: Rattus norvegicus
Database: miEAA, GO Annotations indirect mature

microRNAs (15):
rno-miR-1-3p, rno-miR-29a-3p, rno-miR-351-3p, rno-miR-199a-5p, rno-miR-146a-5p, rno-miR-144-3p, rno-miR-350, rno-miR-181c-5p, rno-miR-141-3p, rno-miR-24-3p, rno-miR-31a-5p, rno-miR-344b-1-3p, rno-miR-542-3p, rno-miR-21-5p, rno-miR-27a-3p
